Transcription factor: Tfcp2 (transcription factor CP2)
Species: Mus musculus
Database: TFLink, small-scale evidence

Targets (1):
- Tyms (thymidylate synthase): inferred by curator [TRRUST]; PMID 19237534, 29087512
